Transcription factor: GFI1 (growth factor independent 1 transcriptional repressor)
Species: Homo sapiens
Database: ChEA3 tissue library, ovary
Content: genes co-expressed with the factor in samples of this tissue

Co-expressed genes (300):
IGLV1-51, IGKV1-6, CPNE5, IGLV2-8, IGHV1-3, IGKV1OR2-3, PTPRCAP, CD79A, IGKV1-39, IGHV2-26, CH17-60O17.5, IGLV3-21, BHLHA15, IGHV1OR15-4, RP11-361C13.1, IGHV2-5, IGKV1-37, MZB1, IGHV1-46, LIMD2, IGLV5-37, IGKV2-38, IGHG3, IGKV6-21, AGAP2,
ITGB7, RP11-302M6.4, CTB-96E2.2, ATP2A3, IGHV4-59, IGHV1-24, IGKV3D-15, IGHGP, IGHV3-71, RAC2, IGKV1-17, NRROS, IGLL5, ADGRG5, IGKV2D-28, IGKV1OR22-1, NLRC3, IGKV1-5, DERL3, IGLV1-40, IGKV1OR2-11, IGKV1OR2-9, CACNA1H, IGKV1-9, TENT5C,
MMP9, IGHV4-61, NAPSB, ZAP70, TIFAB, IGHV4-4, IGHV1-69-2, IGHV1OR15-1, RP11-294C11.4, IGHG2, IGKV1D-43, IGHG4, TNFRSF4, CD27, IGHV3-53, ITGAL, MAPK9, RP11-444B24.2, IGHV7-34-1, IGHV4-31, STX11, TRBC2, IGKV1D-32, H2BP1, IL2RB,
SELPLG, PABPC1P5, TAS1R3, TRBC1, TRAC, RP11-216P6.2, CD68, GPR68, CD1D, IL21R, SDF2L1, PRKD2, SEPTIN1, BCL11B, RNH1, OR2I1, SPATA20P1, CCL21, IKZF1, CSK, CARMIL2, FERMT3, IGLV2-28, RBM33, SPN,
IGHV1OR15-9, ARHGAP45, LAX1, CEACAM21, SLC17A9, MNT, TYROBP, C1QC, SASH3, IGHA1, SIGLEC1, IGHG1, NLRP1, ADCY9, ABHD15, SSX5, NUS1P1, CAMK4, CAMTA2, RP11-197O8.1, FCMR, BAZ2A, IGKV2D-30, IGHV1-18, LCK,
H2BP2, KLHL6, TYMP, CD38, IGHV4-55, TMC8, TAGAP, PCED1B, HBA1, PLA2G2D, CD3E, ALDH7A1P2, ZNF652, GZMM, DPP9, RP11-162O12.1, GRAP, ABI3, OR1K1, SLC25A42, XXBAC-BPG246D15.9, CETP, CSF2RBP1, IGKV1-16, SKIDA1,
RNF166, RASAL3, PIM2, MEI1, COPE, TIRAP, BTF3P4, GUK1, KIFC1, CORO7, NKD2, CORO1A, ABC7-42391500H16.4, CROCCP2, PTK2B, IRF8, TRABD, STAT5A, VEGFB, HES7, GSE1, HNRNPA1L3, CD7, PAX4, GRK6,
AC009299.5, DLGAP3, PF4, POLR2CP1, IGHV7-81, IGKV1OR2-6, CCAR1, PTAFR, IGHV3-33, POM121, CXCR2P1, MYO1G, NLRC5, RNPEPL1, NFATC1, ZNF446, KIAA0513, RGS19, CTSZ, GGN, RAD51L3-RFFL, PSKH1, GIMAP1-GIMAP5, PIK3R5, CD79B,
PSMB10, PLEKHO2, HDHD5, POMT1, PEPD, ARHGEF10L, CCDC88C, ABCB5, SSX13P, TNFRSF14, ADGRA2, ZNF75A, ZBTB12BP, TBC1D10C, WDFY4, FBXW7, IGLV11-55, LILRB1, GRK2, TBC1D22A, RASGRP2, SNHG32, PPP6R2, MPEG1, NOP56,
RPS10-NUDT3, PTGER4, CXCR3, NR2F2, LMF1, XXYAC-YRM2136_A.2, JAKMIP3, CHRM2, REXO1, APOE, CD37, ARHGAP30, CCR2, S1PR4, IGKC, SBF1, BORCS8-MEF2B, HLX, MEF2D, MLYCD, C1QB, ADCY7, GGA2, KIF21B, IGHVIV-44-1,
FBXL14, RPS6KA4, ZBTB45, CD4, FCGR2A, ECI1, LMF2, AC092580.1, TNFSF12, TYK2, IRF7, NTMT1, FBLN2, UNC13D, GAK, PLCB2, CTB-133G6.1, IGHV3-23, NCF1C, IGHV4-39, SLC22A20P, HIVEP3, CACTIN, FZR1, AXIN1,
ITGB2, IGKV1OR2-108, AKNA, HK3, CLUH, ISG20, RP11-106M3.2, CH507-9B2.5, RAPGEF1, KLF2, GDF1, GOLGA2P11, RASSF1, TMEM214, CTDP1, ANGPTL6, NR1H3, ANOS2P, AC005300.5, RXRA, SH2D3C, GMIP, AC018738.2, C4orf50, LZTR1
